# GOBP_NEGATIVE_REGULATION_OF_CYTOKINESIS

Organism: Homo sapiens
Source: MSigDB 2026.2.Hs, GO biological process

negative regulation of cytokinesis

Members (6):
E2F8, E2F7, VPS4A, CHMP4C, ZFYVE19, AURKB

Exact source: GO:0032466
